# negative regulation of store-operated calcium channel activity

Organism: Homo sapiens
Source: Gene Ontology annotations
Aspect: biological process
Evidence codes: IMP mutant phenotype

Any process that stops, prevents or reduces the frequency, rate or extent of store-operated calcium channel activity.

Genes annotated directly (1):
- UBQLN1 (ubiquilin 1): involved in, IMP PMID:23307288

Identifier: GO:1901340
Synonyms: down regulation of store-operated calcium channel activity; down-regulation of store-operated calcium channel activity; downregulation of store-operated calcium channel activity
Parent terms: is a negative regulation of calcium ion transmembrane transporter activity; is a regulation of store-operated calcium channel activity
